# phosphate-containing compound metabolic process

Organism: Candida dubliniensis CD36
Source: Gene Ontology annotations
Aspect: biological process
Evidence codes: IEA electronic annotation

The chemical reactions and pathways involving the phosphate group, the anion or salt of any phosphoric acid.

Genes annotated directly (2):
- IPP1 (inorganic diphosphatase): acts upstream of or within, IEA
- CD36_08900 (inorganic diphosphatase): acts upstream of or within, IEA

Further genes annotated to more specific terms (114):
HST7, RIM11, BCK1, HOG1, SCH9, GCN2, SNF1, CD36_27170, IME2, CMK1, CSK1, PTC6, CD36_19010, CD36_33350, CRK1, SHA3, YVH1, CD36_73780, RIO2, STE11, CD36_18430, FUN31, RCK2, RIM15, PTC1,
CD36_85410, PRK1, KIC1, CHK1, PHO85, TEP1, PKC1, PKH3, MIH1, IPL1, CD36_80720, PTK2, BUB1, CD36_50730, CD36_08050, SWE1, CD36_62380, TPK2, DBF2, MPS1, CD36_06280, CD36_62350, KNS1, CKA1, CD36_52940,
SIW14, CD36_52220, GIN4, CD36_22400, KIN3, CD36_04390, PKH2, CD36_05100, KSP1, CD36_04530, PAN3, DUN1, CDC28, MKK2, CD36_82230, CEK2, CPP1, PTC2, PTP3, CBK1, YAK1, CDC5, PPS1, CLA4, MKC1,
SSK2, PDK2, PTP2, CD36_11350, IRE1, PBS2, CDC15, SLN1, NPR1, CD36_05940, RAD53, CAK1, CD36_07120, CKA2, KIN2, CD36_70780, NIK1, PTP1, CEK1, ATG1, VPS15, YCK2, HRK1, HSL1, CD36_44170,
SSN3, CDC14, CD36_20920, CD36_23040, AKL1, CD36_21800, TPK1, PTC5, PRR2, CD36_08360, CD36_03260, CD36_31490, CD36_05760, CD36_72030

Identifier: GO:0006796
Synonyms: phosphate metabolism
Parent terms: is a metabolic process
Child terms with annotated genes: phosphorylation (96); dephosphorylation (18)
